rno-miR-181a-2-3p
Rattus norvegicus, miRDB v6.0

Method: targets predicted by MirTarget, scored from 50 to 100; a score above 80 is most likely real

Predicted targets, score 80 to 90 (21):
- Abcb9 (ATP binding cassette subfamily B member 9)
- Minpp1 (multiple inositol-polyphosphate phosphatase 1)
- Tmem265 (transmembrane protein 265)
- Snph (syntaphilin)
- Pcdh17 (protocadherin 17)
- Lrrc52 (leucine rich repeat containing 52)
- Slc16a4 (solute carrier family 16, member 4)
- Adss2 (adenylosuccinate synthase 2)
- Tmem50a (transmembrane protein 50A)
- Pou2af1 (POU class 2 homeobox associating factor 1)
- Rwdd2b (RWD domain containing 2B)
- St3gal4 (ST3 beta-galactoside alpha-2,3-sialyltransferase 4)
- Tra2b (transformer 2 beta)
- Rundc3b (RUN domain containing 3B)
- Pdcd10 (programmed cell death 10)
- Nfic (nuclear factor I/C)
- Pax9 (paired box 9)
- Mbnl3 (muscleblind-like splicing regulator 3)
- Tsc22d2 (TSC22 domain family, member 2)
- Msl1 (MSL complex subunit 1)
- Kdm5a (lysine demethylase 5A)

Predicted targets, score 90 to 100 (4):
- Ccdc174 (coiled-coil domain containing 174)
- Ctnnd1 (catenin delta 1)
- Hnrnpk (heterogeneous nuclear ribonucleoprotein K)
- Iqcb1 (IQ motif containing B1)
